response to misfolded protein
Homo sapiens, Harmonizome dataset GO Biological Process Annotations 2025

Any process that results in a change in state or activity of a cell or an organism (in terms of movement, secretion, enzyme production, gene expression, etc.) as a result of a misfolded protein stimulus. (Gene Ontology, GO_0051788)

Link: http://amigo.geneontology.org/amigo/term/GO:0051788
Set type: biological process
Association: gene-biological process associations from curated gene annotations
Measurement: association by literature curation

Genes (13):
ATXN3, CAV1, CLU, DERL1, DNAJB12, DNAJB14, DNAJC18, F12, HDAC6, STUB1, UBE2W, UFD1, VCP
